Organism: Rattus norvegicus
Source: Rat Genome Database disease ontology annotations
Evidence codes: ISO sequence orthology

Genes annotated directly (1):
- Ube4a (ubiquitination factor E4A): ISO from OMIM; ISO from ClinVar PMID:25741868

Disease: NEURODEVELOPMENTAL DISORDER WITH HYPOTONIA AND GROSS MOTOR AND SPEECH DELAY
This disease is an autosomal recessive disorder characterized by severe global developmental delay apparent from infancy. Affected individuals have axial hypotonia and limited ability to walk.
Identifier: DOID:9004263
Synonyms: NEDHMS; UBE4A-RELATED CONDITION
Parent terms: is a Language Development Disorders; is a Muscle Hypotonia; is a Developmental Disabilities
